Organism: Homo sapiens
Source: Enrichr library Rare Diseases GeneRIF ARCHS4 Predictions
Set type: genes associated with a disease
Resource: https://www.ncbi.nlm.nih.gov/gene/about-generif

Genes (200):
AFDN, PRRC2A, HECTD4, AMOTL1, AP2B1, SMG1, CTNND1, ZFYVE9, SPTAN1, NECTIN1, ARHGEF11, SRCAP, NCKAP1, MICAL3, CEP170B, RAD23B, MED13, TAOK1, SLK, CEMIP2, PLXNB1, IFFO2, ZCCHC14, CKAP5, YAP1,
ARFGEF2, RANBP2, PTPN14, KIF5B, IPO7, NF1, ACIN1, UGGT1, TRIO, DYNC1H1, CNOT12, PANK3, SNX33, DDX17, PIK3C2A, WDFY3, USP24, MPDZ, DOCK1, TNRC6A, SH3PXD2B, SASH1, RNF169, PERP, OSBP,
DAB2IP, KIF13A, TAOK2, NOP9, TASOR2, CNOT1, DSC3, SREBF2, BIRC6, PKP4, TRRAP, DLG5, MEGF8, CCDC85C, SYNE2, LRP6, NOTCH2, SLC7A1, PLXNA1, SLC12A4, TANC1, URB1, ZDHHC5, NUP205, PTPRG,
NDST1, TNPO1, USP34, ZC3H7B, UBR4, PTPN11, KDM3B, ABL1, MACF1, ATRN, CDC42BPB, RRBP1, GPR107, NFAT5, HDLBP, COL4A5, TNPO2, DIDO1, SPTBN2, UBE3C, KMT2C, MYH10, RIF1, FLNB, DAG1,
NEO1, ARHGEF12, XPO1, GLUD1, HEATR1, CLTC, ECPAS, SFPQ, NAV2, GCN1, MDN1, MTCL2, EIF4G3, AGAP1, TEAD1, DST, GTF3C1, STRN, SRRM2, CAMSAP2, SPTBN1, ANKRD17, WNK1, PRPF8, RALGAPB,
BLTP1, HTT, CMTM4, ACACA, AKAP11, EIF4G1, DOCK9, NPC1, KDM5C, BMPR2, DIP2B, TRIP12, DDB1, HUWE1, DSP, APP, MIB1, NUFIP2, PLCG1, ICE1, HERC2, AHCTF1, VPS13D, CTNNA1, EP300,
PRRC2B, FMNL2, KMT2A, NFE2L1, WWC2, DLG1, BLTP2, SEC16A, CERS3, PRKDC, PTPN13, ARHGAP21, ASCC3, FAM168A, EPB41L2, HNRNPU, TJP1, CANX, CHD4, MINK1, ANKRD52, PTPRS, MAP4, ATN1, CPD,
MTOR, NSD2, FRAS1, TCF20, QSER1, SUPT6H, NSD1, DSC2, SPAG9, LARP1, UBR5, LMTK2, KIAA1671, ARHGAP35, EXOC6B, GTF2I, DMXL1, RABGAP1, AFF4, MPRIP, TMEM63B, PTPRK, HECTD1, EP400, TJP2

Set: Gardner syndrome
